GO term: negative regulation of calcineurin-mediated signaling
Species: Candida albicans SC5314
Database: Gene Ontology annotations
Description: Any process that stops, prevents or reduces the frequency, rate or extent of calcineurin-mediated signaling.
Identifier: GO:0106057
Parent terms: is a negative regulation of calcium-mediated signaling; is a regulation of calcineurin-mediated signaling
Regulates: negatively regulates calcineurin-mediated signaling
Aspect: biological process
Evidence codes: IEA electronic annotation

Genes annotated directly (1):
- CMK2 (calmodulin-dependent protein kinase): acts upstream of or within, IEA
